Compound: PONALRESTAT
Species: Homo sapiens
Database: DSigDB
Evidence: PubChem bioassay activity

Targets (1):
- CYP1A2 (cytochrome P450 family 1 subfamily A member 2)
